microRNA set: RP5-1086K13.1
Species: Homo sapiens
Database: miEAA, NPInter mature

microRNAs (1):
hsa-miR-106a-3p
